Organism: Danio rerio
Source: FishEnrichr library GO Biological Process 2018
Set type: genes annotated to a Gene Ontology biological process

Genes (47):
cnot10, znf703, foxd3, foxl1, her1, si:ch73-63e15, ago3b, dpf2l, ldb1a, lhx1a, pparda, wnt11, e2f8, si:dkeyp-68b7, six4b, si:ch211-132b12, hes3, dis3, mettl3, tbp, inpp5kb, bmal1a, six6b, ldb2b, inpp5ka,
ripply1, bmi1a, thraa, six6a, hif1ab, her2, jarid2b, bmi1b, ldb2a, ascl1a, hes6, setdb2, nfyc, e2f7, six4a, zar1, ruvbl2, LOC101884037, yap1, ppardb, si:ch73-299h12, rest

Gene set: si:ch211-166g5
